autosomal dominant intellectual developmental disorder 50
Rattus norvegicus, Alliance of Genome Resources disease annotations

An autosomal dominant intellectual developmental disorder that has material basis in heterozygous mutation in the NAA15 gene on chromosome 4q31.

Identifier: DOID:0080233
Synonyms: autosomal dominant intellectual developmental disorder-50 with behavioral abnormalities; autosomal dominant mental retardation 50; INTELLECTUAL DISABILITY, AUTOSOMAL DOMINANT 50; MRD50; NAA15-RELATED DISORDER
Parent terms: is a autosomal dominant intellectual developmental disorder
Evidence codes: IEA electronic annotation

Associated genes (1):
- Naa15 (N(alpha)-acetyltransferase 15, NatA auxiliary subunit): implicated via orthology, IEA based on NAA15 (Hsa)
